GO0070986 left right axis specification
Rattus norvegicus, miEAA, miRWalk GO mature

microRNAs (1):
- rno-miR-34a-5p
